Cell type: Pericyte, Muscle
Species: Homo sapiens
Database: CellMarker 2.0
Cell Ontology: CL:0000669
Papers: Defining adipose tissue-derived stem cells in tissue and in culture. Histology and histopathology 2010 (PMID 20376787) | Activation of nuclear factor-kappaB following muscle eccentric contractions in humans is localized primarily to skeletal muscle-residing pericytes. FASEB journal : official publication of the Federation of American Societies for 2011 (PMID 21602448) | Noggin recruits mesoderm progenitors from the dorsal aorta to a skeletal myogenic fate. Developmental biology 2012 (PMID 22370001) | The increase of pericyte population in human neuromuscular disorders supports their role in muscle regeneration in vivo. The Journal of pathology 2012 (PMID 22847756) | BMP2 is superior to BMP4 for promoting human muscle-derived stem cell-mediated bone regeneration in a critical-sized calvarial defect model. Cell transplantation 2012 (PMID 23244588) | Human myocardial pericytes: multipotent mesodermal precursors exhibiting cardiac specificity. Stem cells (Dayton, Ohio) 2014 (PMID 25336400) | Do skeletal muscle MSCs in humans contribute to bone repair? A systematic review. Injury 2017 (PMID 28040084)
Tissue: Muscle
Condition: normal

Marker genes (7):
- Alkaline phosphatase: experiment (PMID 21602448, 22847756)
- CSPG4 (chondroitin sulfate proteoglycan 4): reported as NG2; experiment (PMID 22370001, 25336400)
- MCAM (melanoma cell adhesion molecule): reported as CD146; experiment (PMID 23244588, 25336400)
- NG2 proteoglycan: experiment (PMID 21602448)
- PDGFR-alpha: experiment (PMID 25336400, 28040084)
- PDGFR-beta: experiment (PMID 25336400)
- PDGFRB (platelet derived growth factor receptor beta): experiment (PMID 20376787)
